midbrain dopaminergic neuron differentiation (GO:1904948)
Homo sapiens, miEAA, GO Annotations indirect mature

microRNAs (155):
hsa-miR-155-5p, hsa-miR-1251-5p, hsa-miR-335-5p, hsa-miR-1277-5p, hsa-miR-6870-5p, hsa-miR-513a-5p, hsa-miR-122b-5p, hsa-miR-342-3p, hsa-miR-5698, hsa-miR-8485, hsa-miR-4453, hsa-miR-29c-3p, hsa-miR-142-3p, hsa-miR-202-3p, hsa-miR-208a-5p, hsa-miR-101-3p, hsa-miR-150-3p, hsa-miR-34b-5p, hsa-miR-410-3p, hsa-miR-3688-5p, hsa-miR-1226-3p, hsa-miR-19a-3p, hsa-miR-7-5p, hsa-miR-6881-3p, hsa-miR-370-3p,
hsa-miR-6868-3p, hsa-miR-6888-3p, hsa-miR-5011-5p, hsa-miR-5010-3p, hsa-miR-29b-3p, hsa-miR-3614-5p, hsa-miR-3162-3p, hsa-miR-4665-5p, hsa-miR-520g-3p, hsa-miR-7158-5p, hsa-miR-26a-5p, hsa-miR-4765, hsa-miR-27b-3p, hsa-miR-183-5p, hsa-miR-506-5p, hsa-miR-7157-5p, hsa-miR-331-3p, hsa-miR-133a-3p, hsa-miR-8064, hsa-miR-4529-5p, hsa-miR-514a-3p, hsa-miR-130b-5p, hsa-miR-200a-5p, hsa-miR-7705, hsa-miR-3675-3p,
hsa-miR-2113, hsa-miR-324-3p, hsa-miR-181a-5p, hsa-miR-377-3p, hsa-miR-7849-3p, hsa-miR-34a-5p, hsa-miR-183-3p, hsa-miR-214-3p, hsa-miR-8062, hsa-miR-92a-3p, hsa-miR-1237-3p, hsa-miR-3144-3p, hsa-miR-4797-3p, hsa-miR-199a-5p, hsa-miR-16-1-3p, hsa-miR-1248, hsa-miR-3124-3p, hsa-miR-4723-5p, hsa-miR-588, hsa-miR-4525, hsa-miR-4768-5p, hsa-miR-4701-5p, hsa-miR-5586-3p, hsa-miR-95-5p, hsa-miR-217-5p,
hsa-miR-329-3p, hsa-miR-6751-5p, hsa-miR-1275, hsa-miR-4255, hsa-miR-512-5p, hsa-miR-4672, hsa-miR-5092, hsa-miR-200a-3p, hsa-miR-21-5p, hsa-miR-3182, hsa-miR-885-5p, hsa-miR-580-5p, hsa-miR-4474-3p, hsa-miR-548c-3p, hsa-miR-362-3p, hsa-miR-625-5p, hsa-miR-3187-3p, hsa-miR-7109-5p, hsa-miR-6780b-5p, hsa-miR-6803-5p, hsa-miR-375-3p, hsa-miR-624-3p, hsa-miR-30a-5p, hsa-miR-532-3p, hsa-miR-548l,
hsa-miR-129-5p, hsa-miR-4436b-5p, hsa-miR-6780a-3p, hsa-miR-190a-3p, hsa-miR-5189-3p, hsa-miR-607, hsa-miR-1252-3p, hsa-miR-4310, hsa-miR-7111-3p, hsa-miR-206, hsa-miR-3646, hsa-miR-603, hsa-miR-514b-3p, hsa-miR-4743-3p, hsa-miR-4753-3p, hsa-miR-520f-5p, hsa-miR-4538, hsa-miR-27a-3p, hsa-miR-1238-3p, hsa-miR-5193, hsa-miR-320a-3p, hsa-miR-6844, hsa-miR-4435, hsa-miR-520h, hsa-miR-34a-3p,
hsa-miR-124-3p, hsa-miR-548s, hsa-miR-302d-3p, hsa-miR-6873-3p, hsa-miR-628-3p, hsa-miR-495-3p, hsa-miR-744-5p, hsa-miR-875-5p, hsa-miR-372-3p, hsa-miR-7108-5p, hsa-miR-208b-5p, hsa-miR-891a-3p, hsa-miR-4764-3p, hsa-miR-3973, hsa-miR-3120-5p, hsa-miR-221-3p, hsa-miR-3617-3p, hsa-miR-4271, hsa-miR-3941, hsa-miR-4264, hsa-miR-940, hsa-miR-466, hsa-miR-5571-5p, hsa-miR-7111-5p, hsa-miR-126-3p,
hsa-miR-4725-3p, hsa-miR-6833-3p, hsa-miR-5688, hsa-miR-34c-3p, hsa-miR-5010-5p
